Organism: Homo sapiens
Source: Probes & Drugs

Targets (11):
- CHRNA7 (cholinergic receptor nicotinic alpha 7 subunit): biochemical pActivity 7.77
- CHRNB2 (cholinergic receptor nicotinic beta 2 subunit): biochemical pActivity 7.77
- CHRNA2 (cholinergic receptor nicotinic alpha 2 subunit): biochemical pActivity 7.77
- CHRNA4 (cholinergic receptor nicotinic alpha 4 subunit): biochemical pActivity 7.77
- CHRNA3 (cholinergic receptor nicotinic alpha 3 subunit): biochemical pActivity 7.77
- CHRNB3 (cholinergic receptor nicotinic beta 3 subunit): biochemical pActivity 7.77
- CHRNA9 (cholinergic receptor nicotinic alpha 9 subunit): biochemical pActivity 7.77
- CHRNA6 (cholinergic receptor nicotinic alpha 6 subunit): biochemical pActivity 7.77
- CHRNB4 (cholinergic receptor nicotinic beta 4 subunit): biochemical pActivity 7.77
- CHRNA10 (cholinergic receptor nicotinic alpha 10 subunit): biochemical pActivity 7.77
- CHRNA5 (cholinergic receptor nicotinic alpha 5 subunit): biochemical pActivity 7.77

Compound: PD132377
